Top 200 DEGs in BALB/cJ lung 6 h following 1500 ammonia inhalation
Homo sapiens, Enrichr library Enrichr Users Contributed Lists 2020

Set type: gene lists contributed by users
Resource: https://maayanlab.cloud/Enrichr

Genes (170):
BCAT1 OSM INHBB LOX CXCL5 NANOS2 NFIL3 LHX9 CDKN1A NFKBIB PPP1R1C MTOR GRPEL1 JUNB ADAMTS4 THBS1 ARRDC4 BCL2L15 PHGR1 DUSP2 TIGIT CCNT1 WFIKKN1 FOS PMVK
MALAT1 NR4A3 HBP1 MMP7 GNAL SLC25A18 LSMEM1 MAFF GDF15 SYTL3 EIF4E IL6 EGR1 ARG2 FBXW10 TMEM247 CRTAM CIRBP CRYBB3 ERRFI1 PIM3 DLX4 S100A9 FBXL5 PKDREJ
ARHGAP26 UCP1 CITED4 SDCBP2 KCNE4 ADAM30 CELSR3 TMEM151A PABPC1L CHKA PIP5K1A USP53 RAMP3 ERICH3 SLC2A5 ALDOB CXCL6 TMEM128 PRR7 DSG2 SAMHD1 DIO2 SPON2 OLA1 MMP8
ADAMTS15 LMCD1 CCL3 IL1R2 ZFP64 S100A8 TNFAIP3 CTTNBP2NL DOC2B NNMT CDH17 CLEC4D CD69 RNF144B TEX35 NFKBIA ST6GALNAC3 EID3 LPIN1 CCL3L1 DDIT4 ZFP36 DUSP10 CHRM1 FOXO3
FGG GNA13 KRT86 CXCL2 FAM229A DOK7 RGS1 BTG1 CCDC184 CD80 SKOR1 ISLR2 NPPB GCKR PTPN22 XPO4 KRT83 CALCA CXCL1 RRH VIPR2 VSX1 CABYR CCL18 TXNIP
STRA8 TRAPPC13 PPP2CA LRRC10 HAO1 DBH ZBTB38 TMCC3 SGK1 SLCO1C1 MSANTD1 CSNK2A2 TAOK2 RASD1 LRRC49 EMILIN3 COX11 SDCBP ADM FOSB CCL3L3 OPN1SW PMAIP1 PLEKHS1 AKAP12
SPRY4 RAB20 FBXW10B PDK4 APOLD1 ACOXL GPR156 GADD45G NR4A1 GNRH1 AHCYL2 CXCL3 ATF3 PLAT CLDN4 CD164L2 IFNG SESN1 CSRNP1 MUC13
